LINC00390
Homo sapiens, Enrichr library lncHUB lncRNA Co-Expression

Set type: genes whose expression correlates most with the named gene across public RNA-seq samples
Resource: https://amp.pharm.mssm.edu/lnchub/

Genes (100):
- A1CF (APOBEC1 complementation factor)
- ABCC6 (ATP binding cassette subfamily C member 6)
- ABCG8 (ATP binding cassette subfamily G member 8)
- ACAA2 (acetyl-CoA acyltransferase 2)
- ACSM2B (acyl-CoA synthetase medium chain family member 2B)
- ACSM5 (acyl-CoA synthetase medium chain family member 5)
- AGMAT (agmatinase (putative))
- AGMO (alkylglycerol monooxygenase)
- ALDH2 (aldehyde dehydrogenase 2 family member)
- ALDH5A1 (aldehyde dehydrogenase 5 family member A1)
- ALDOB (aldolase, fructose-bisphosphate B)
- ANKS4B (ankyrin repeat and sterile alpha motif domain containing 4B)
- ATP2B2 (ATPase plasma membrane Ca2+ transporting 2)
- BHMT2 (betaine--homocysteine S-methyltransferase 2)
- C1QL3 (complement C1q like 3)
- C3orf85 (chromosome 3 open reading frame 85)
- CAMK2A (calcium/calmodulin dependent protein kinase II alpha)
- CAMKV (CaM kinase like vesicle associated)
- CDHR5 (cadherin related family member 5)
- CES2 (carboxylesterase 2)
- CGREF1 (cell growth regulator with EF-hand domain 1)
- CIDEB (cell death inducing DFFA like effector b)
- CLRN3 (clarin 3)
- CLYBL (citramalyl-CoA lyase)
- CREG2 (cellular repressor of E1A stimulated genes 2)
- CRYL1 (crystallin lambda 1)
- CYP4F2 (cytochrome P450 family 4 subfamily F member 2)
- CYP8B1 (cytochrome P450 family 8 subfamily B member 1)
- DAO (D-amino acid oxidase)
- DDN (dendrin)
- DMGDH (dimethylglycine dehydrogenase)
- DPYS (dihydropyrimidinase)
- EHHADH (enoyl-CoA hydratase and 3-hydroxyacyl CoA dehydrogenase)
- EPHX2 (epoxide hydrolase 2)
- F11 (coagulation factor XI)
- FRMPD4 (FERM and PDZ domain containing 4)
- GABRA4 (gamma-aminobutyric acid type A receptor subunit alpha4)
- GBP7 (guanylate binding protein 7)
- GIPC2 (GIPC PDZ domain containing family member 2)
- GRIN1 (glutamate ionotropic receptor NMDA type subunit 1)
- GRIN2B (glutamate ionotropic receptor NMDA type subunit 2B)
- HAAO (3-hydroxyanthranilate 3,4-dioxygenase)
- HAGH (hydroxyacylglutathione hydrolase)
- HLF (HLF transcription factor, PAR bZIP family member)
- HNF1A (HNF1 homeobox A)
- HNF4A (hepatocyte nuclear factor 4 alpha)
- HORMAD2 (HORMA domain containing 2)
- INHBC (inhibin subunit beta C)
- KALRN (kalirin RhoGEF kinase)
- KCNJ4 (potassium inwardly rectifying channel subfamily J member 4)
- KHK (ketohexokinase)
- KLC4 (kinesin light chain 4)
- MAST3 (microtubule associated serine/threonine kinase 3)
- MLXIPL (MLX interacting protein like)
- MOGAT2 (monoacylglycerol O-acyltransferase 2)
- MOGAT3 (monoacylglycerol O-acyltransferase 3)
- MPPED1 (metallophosphoesterase domain containing 1)
- MTARC2 (mitochondrial amidoxime reducing component 2)
- MTTP (microsomal triglyceride transfer protein)
- NLRP6 (NLR family pyrin domain containing 6)
- NOP9 (NOP9 nucleolar protein)
- NR1I2 (nuclear receptor subfamily 1 group I member 2)
- PACSIN1 (protein kinase C and casein kinase substrate in neurons 1)
- PANK1 (pantothenate kinase 1)
- PAX1 (paired box 1)
- PBLD (phenazine biosynthesis like protein domain containing)
- PCK2 (phosphoenolpyruvate carboxykinase 2, mitochondrial)
- PCSK6 (proprotein convertase subtilisin/kexin type 6)
- PIPOX (pipecolic acid and sarcosine oxidase)
- PKLR (pyruvate kinase L/R)
- PLG (plasminogen)
- PLTP (phospholipid transfer protein)
- PNMA8B (PNMA family member 8B)
- PPARA (peroxisome proliferator activated receptor alpha)
- PRAP1 (proline rich acidic protein 1)
- PRKAR1B (protein kinase cAMP-dependent type I regulatory subunit beta)
- PXMP2 (peroxisomal membrane protein 2)
- RBFOX1 (RNA binding fox-1 homolog 1)
- RGS7BP (regulator of G protein signaling 7 binding protein)
- RTP3 (receptor transporter protein 3)
- SCN4B (sodium voltage-gated channel beta subunit 4)
- SEPSECS (Sep (O-phosphoserine) tRNA:Sec (selenocysteine) tRNA synthase)
- SEPTIN5 (septin 5)
- SLC17A7 (solute carrier family 17 member 7)
- SLC25A20 (solute carrier family 25 member 20)
- SLC2A2 (solute carrier family 2 member 2)
- SLC35D1 (solute carrier family 35 member D1)
- SLC39A5 (solute carrier family 39 member 5)
- SLC46A1 (solute carrier family 46 member 1)
- SLC6A1 (solute carrier family 6 member 1)
- SLC6A7 (solute carrier family 6 member 7)
- SLC7A9 (solute carrier family 7 member 9)
- SMIM2 (small integral membrane protein 2)
- SOWAHA (sosondowah ankyrin repeat domain family member A)
- TLCD4 (TLC domain containing 4)
- TM6SF2 (transmembrane 6 superfamily member 2)
- TTC38 (tetratricopeptide repeat domain 38)
- UGT2B10 (UDP glucuronosyltransferase family 2 member B10)
- UPB1 (beta-ureidopropionase 1)
- ZNF511-PRAP1 (ZNF511-PRAP1 readthrough)
